# Human gammaherpesvirus 4 hypothetical protein (gene: BHRF1)

Organism: Homo sapiens
Source: Enrichr library Virus-Host PPI P-HIPSTer 2020
Set type: human proteins that interact, or are predicted to interact, with a virus or viral protein
Resource: http://phipster.org/

Genes (29):
- APP (amyloid beta precursor protein)
- BAD (BCL2 associated agonist of cell death)
- BAG3 (BAG cochaperone 3)
- BAK1 (BCL2 antagonist/killer 1)
- BBC3 (BCL2 binding component 3)
- BCL2L11 (BCL2 like 11)
- BMF (Bcl2 modifying factor)
- BRCA1 (BRCA1 DNA repair associated)
- CHRNA1 (cholinergic receptor nicotinic alpha 1 subunit)
- CTNNB1 (catenin beta 1)
- EP300 (EP300 lysine acetyltransferase)
- FN1 (fibronectin 1)
- GRB2 (growth factor receptor bound protein 2)
- HSPA4 (heat shock protein family A (Hsp70) member 4)
- HSPA5 (heat shock protein family A (Hsp70) member 5)
- HSPA8 (heat shock protein family A (Hsp70) member 8)
- ITGA4 (integrin subunit alpha 4)
- SFN (stratifin)
- SMAD3 (SMAD family member 3)
- SQSTM1 (sequestosome 1)
- SRC (SRC proto-oncogene, non-receptor tyrosine kinase)
- STAT1 (signal transducer and activator of transcription 1)
- STAT3 (signal transducer and activator of transcription 3)
- VCAM1 (vascular cell adhesion molecule 1)
- YWHAB (tyrosine 3-monooxygenase/tryptophan 5-monooxygenase activation protein beta)
- YWHAE (tyrosine 3-monooxygenase/tryptophan 5-monooxygenase activation protein epsilon)
- YWHAG (tyrosine 3-monooxygenase/tryptophan 5-monooxygenase activation protein gamma)
- YWHAQ (tyrosine 3-monooxygenase/tryptophan 5-monooxygenase activation protein theta)
- YWHAZ (tyrosine 3-monooxygenase/tryptophan 5-monooxygenase activation protein zeta)
